Organism: Mus musculus
Source: TransmiR v3, ChIP-seq

Level 1: binding at a predicted promoter (38):
- mmu-mir-101c
- mmu-mir-1190
- mmu-mir-1192
- mmu-mir-12188
- mmu-mir-12192
- mmu-mir-1970c
- mmu-mir-208b
- mmu-mir-3057
- mmu-mir-3083b
- mmu-mir-3094
- mmu-mir-326
- mmu-mir-339
- mmu-mir-342
- mmu-mir-350
- mmu-mir-3971
- mmu-mir-6236
- mmu-mir-6546
- mmu-mir-6899
- mmu-mir-6921
- mmu-mir-6922
- mmu-mir-6929
- mmu-mir-6948
- mmu-mir-6956
- mmu-mir-7001
- mmu-mir-7004
- mmu-mir-7005
- mmu-mir-7012
- mmu-mir-7023
- mmu-mir-7055
- mmu-mir-7065
- mmu-mir-7085
- mmu-mir-7227
- mmu-mir-7240
- mmu-mir-762
- mmu-mir-7677
- mmu-mir-8105
- mmu-mir-8116
- mmu-mir-8120

Level 2: binding at a promoter supported by high-throughput data (46):
mmu-mir-324, mmu-mir-1957a, mmu-mir-423, mmu-mir-6898, mmu-mir-3069, mmu-mir-499, mmu-mir-7219, mmu-mir-7039, mmu-mir-6920, mmu-mir-3075, mmu-mir-30d, mmu-mir-7669, mmu-mir-92b, mmu-mir-6910, mmu-mir-721, mmu-mir-101a, mmu-mir-210, mmu-mir-3084-1, mmu-mir-3077, mmu-mir-6911, mmu-mir-719, mmu-mir-3109, mmu-mir-7000, mmu-mir-686, mmu-mir-205,
mmu-mir-702, mmu-mir-7053, mmu-mir-3112, mmu-mir-8097, mmu-mir-140, mmu-mir-7024, mmu-mir-7082, mmu-mir-5125, mmu-mir-3082, mmu-mir-7225, mmu-mir-343, mmu-mir-5122, mmu-mir-6371, mmu-mir-301a, mmu-mir-6950, mmu-mir-709, mmu-mir-7670, mmu-mir-6407, mmu-mir-6977, mmu-mir-7045, mmu-mir-7069

Transcription factor: Hif1a (hypoxia inducible factor 1, alpha subunit)
